MAPK4 (mitogen-activated protein kinase 4)
Homo sapiens, KEA3, mentha library

Content: binding partners from mentha

Interacting proteins (15):
MAPKAPK5, TECR, FASTKD5, HSP90AB1, ACSL3, ERC1, ATP1A1, PSMA7, TLCD3A, PFKP, DUSP2, SFXN2, CRK, HSP90AA1, CALML3
